# CCNH

Organism: Homo sapiens
Source: miEAA, NPInter mature

microRNAs (16):
hsa-miR-130b-3p, hsa-miR-146a-3p, hsa-miR-146b-5p, hsa-miR-301a-3p, hsa-miR-301b-3p, hsa-miR-31-5p, hsa-miR-338-3p, hsa-miR-346, hsa-miR-361-3p, hsa-miR-424-5p, hsa-miR-425-5p, hsa-miR-452-3p, hsa-miR-489-3p, hsa-miR-542-3p, hsa-miR-7153-5p, hsa-miR-758-3p
